# negative regulation of vascular associated smooth muscle cell dedifferentiation (GO:1905175)

Organism: Rattus norvegicus
Source: miEAA, GO Annotations mature

microRNAs (2):
rno-miR-145-5p, rno-miR-182
